CPSF6
Homo sapiens, miEAA, NPInter mature

microRNAs (123):
hsa-miR-101-3p, hsa-miR-103a-2-5p, hsa-miR-103b, hsa-miR-106a-3p, hsa-miR-1236-3p, hsa-miR-1243, hsa-miR-1264, hsa-miR-127-3p, hsa-miR-1271-5p, hsa-miR-1283, hsa-miR-1284, hsa-miR-1304-5p, hsa-miR-130a-3p, hsa-miR-135a-5p, hsa-miR-135b-3p, hsa-miR-136-3p, hsa-miR-142-3p, hsa-miR-144-3p, hsa-miR-146b-3p, hsa-miR-148b-3p, hsa-miR-153-3p, hsa-miR-187-3p, hsa-miR-18a-3p, hsa-miR-18b-3p, hsa-miR-193b-3p,
hsa-miR-199a-3p, hsa-miR-199b-3p, hsa-miR-200b-3p, hsa-miR-200c-3p, hsa-miR-2054, hsa-miR-216a-3p, hsa-miR-216b-5p, hsa-miR-224-3p, hsa-miR-23a-3p, hsa-miR-23b-3p, hsa-miR-25-3p, hsa-miR-26a-1-3p, hsa-miR-26a-2-3p, hsa-miR-302f, hsa-miR-3115, hsa-miR-3120-3p, hsa-miR-3121-3p, hsa-miR-3129-5p, hsa-miR-3143, hsa-miR-3153, hsa-miR-3163, hsa-miR-32-3p, hsa-miR-328-3p, hsa-miR-331-3p, hsa-miR-335-3p,
hsa-miR-339-5p, hsa-miR-34a-3p, hsa-miR-34c-3p, hsa-miR-363-3p, hsa-miR-363-5p, hsa-miR-367-3p, hsa-miR-370-3p, hsa-miR-371a-3p, hsa-miR-377-3p, hsa-miR-379-3p, hsa-miR-380-3p, hsa-miR-409-3p, hsa-miR-409-5p, hsa-miR-410-3p, hsa-miR-4261, hsa-miR-4264, hsa-miR-4277, hsa-miR-4282, hsa-miR-429, hsa-miR-431-5p, hsa-miR-4311, hsa-miR-4323, hsa-miR-4327, hsa-miR-449a, hsa-miR-449b-3p,
hsa-miR-452-3p, hsa-miR-466, hsa-miR-4676-3p, hsa-miR-494-3p, hsa-miR-495-3p, hsa-miR-500a-3p, hsa-miR-505-3p, hsa-miR-512-3p, hsa-miR-513b-5p, hsa-miR-517b-3p, hsa-miR-520g-3p, hsa-miR-520h, hsa-miR-542-3p, hsa-miR-545-3p, hsa-miR-548a-3p, hsa-miR-548e-3p, hsa-miR-548f-3p, hsa-miR-548g-3p, hsa-miR-548o-3p, hsa-miR-548p, hsa-miR-548s, hsa-miR-556-3p, hsa-miR-5590-3p, hsa-miR-568, hsa-miR-5688,
hsa-miR-570-3p, hsa-miR-576-3p, hsa-miR-580-3p, hsa-miR-582-3p, hsa-miR-590-3p, hsa-miR-600, hsa-miR-603, hsa-miR-605-5p, hsa-miR-606, hsa-miR-607, hsa-miR-628-3p, hsa-miR-630, hsa-miR-643, hsa-miR-654-3p, hsa-miR-665, hsa-miR-6893-3p, hsa-miR-802, hsa-miR-877-3p, hsa-miR-889-3p, hsa-miR-892c-3p, hsa-miR-92a-1-5p, hsa-miR-92b-3p, hsa-miR-96-3p
